PANTHER Pathways
Organism: Homo sapiens
Source: Harmonizome
Sets of proteins participating in pathways from PANTHER

5-arachidonylglycerol_biosynthesis: DAGLA, LIPH, PLA1A, PLCB1, PLCB2, PLCB3
P53 pathway feedback loops 1: MDM2, MDM4, COP1, TP53, TP63, TP73
Anandamide_degradation: FAAH
Bupropion_degradation: CYP2B6
5-Hydroxytryptamine degredation: ALDH1A2, ALDH3A1, ALDH3A2, MAOA, MAOB
Lipoate_biosynthesis: LIAS
  The chemical reactions and pathways resulting in the formation of lipoate, 1,2-dithiolane-3-pentanoate, the anion derived from lipoic acid. (Gene Ontology, GO_0009107)
Allantoin degradation: ALLC
  The chemical reactions and pathways resulting in the breakdown of allantoin, (2,5-dioxo-4-imidazolidinyl)urea. (Gene Ontology, GO_0000256)
Glutamine glutamate conversion: GLUD1, GLUD2, GLUL, LGSN
Acetate utilization: ACSS1, ACSS2, ACSS3
Aminobutyrate degradation: ABAT
Ascorbate degradation: RPE
Methylmalonyl pathway: MCEE, MMUT, PCCA, PCCB
Ornithine degradation: ODC1
  The chemical reactions and pathways resulting in the breakdown of ornithine, an amino acid only rarely found in proteins, but which is important in living organisms as an intermediate in the reactions of the urea cycle and in arginine biosynthesis. (Gene Ontology, GO_0006593)
Xanthine and guanine salvage pathway: GDA, HPRT1, PNP
Phenylethylamine degradation: AOC1, AOC2, AOC3
  The chemical reactions and pathways resulting in the breakdown of phenylethylamine, an amine with pharmacological properties similar to those of amphetamine, occurs naturally as a neurotransmitter in the brain, and is present in chocolate and oil of bitter almonds. (Gene Ontology, GO_0019607)
Methylcitrate cycle: ACO1
Succinate to proprionate conversion: ECHDC1, MMUT
Valine biosynthesis: BCAT1, BCAT2, HACL2
  The chemical reactions and pathways resulting in the formation of valine, 2-amino-3-methylbutanoic acid. (Gene Ontology, GO_0009099)
S-adenosylmethionine biosynthesis: MAT1A, MAT2A, MTR
  The chemical reactions and pathways resulting in the formation of S-adenosylmethionine, S-(5'-adenosyl)-L-methionine, an important intermediate in one-carbon metabolism. (Gene Ontology, GO_0006556)
Formyltetrahydroformate biosynthesis: DHFR, DHFR2, MTHFD2, MTR, TYMS
Flavin biosynthesis: FLAD1, RFK
Isoleucine biosynthesis: BCAT1, BCAT2, HACL2
  The chemical reactions and pathways resulting in the formation of isoleucine, (2R*,3R*)-2-amino-3-methylpentanoic acid. (Gene Ontology, GO_0009097)
Tetrahydrofolate biosynthesis: DHFR, DHFR2, GCH1
  The chemical reactions and pathways resulting in the formation of tetrahydrofolate, 5,6,7,8-tetrahydrofolic acid, a folate derivative bearing additional hydrogens on the pterin group. (Gene Ontology, GO_0046654)
Alanine biosynthesis: BCAT1, BCAT2
  The chemical reactions and pathways resulting in the formation of alanine, 2-aminopropanoic acid. (Gene Ontology, GO_0006523)
O-antigen biosynthesis: GFPT1, GFPT2, TGDS
  The chemical reactions and pathways resulting in the formation of the O side chain of a lipopolysaccharide, which determines the antigenic specificity of the organism. It is made up of about 50 repeating units of a branched tetrasaccharide. (Gene Ontology, GO_0009243)
5-Hydroxytryptamine biosynthesis: DDC, TPH1, TPH2
Leucine biosynthesis: BCAT1, BCAT2
  The chemical reactions and pathways resulting in the formation of leucine, 2-amino-4-methylpentanoic acid. (Gene Ontology, GO_0009098)
Coenzyme A linked carnitine metabolism: SUGCT
Pyridoxal-5-phosphate biosynthesis: PNPO, PSAT1
Thiamine metabolism: THTPA, TPK1
  The chemical reactions and pathways involving thiamine (vitamin B1), a water soluble vitamin present in fresh vegetables and meats, especially liver. (Gene Ontology, GO_0006772)
